microRNA set: positive regulation of growth hormone secretion (GO:0060124)
Species: Homo sapiens
Database: miEAA, GO Annotations indirect mature

microRNAs (38):
hsa-miR-106a-3p, hsa-miR-1277-5p, hsa-miR-1284, hsa-miR-1305, hsa-miR-1323, hsa-miR-1468-3p, hsa-miR-155-5p, hsa-miR-190a-3p, hsa-miR-1976, hsa-miR-221-5p, hsa-miR-30a-3p, hsa-miR-30d-3p, hsa-miR-30e-3p, hsa-miR-32-5p, hsa-miR-335-3p, hsa-miR-450b-5p, hsa-miR-452-3p, hsa-miR-4695-3p, hsa-miR-4778-3p, hsa-miR-4803, hsa-miR-5011-5p, hsa-miR-548aj-5p, hsa-miR-548aw, hsa-miR-548f-5p, hsa-miR-548g-5p,
hsa-miR-548o-3p, hsa-miR-548x-5p, hsa-miR-5700, hsa-miR-607, hsa-miR-6074, hsa-miR-6083, hsa-miR-6868-5p, hsa-miR-8066, hsa-miR-8073, hsa-miR-885-3p, hsa-miR-9-5p, hsa-miR-92a-3p, hsa-miR-92b-3p
